Gene list: non-membrane-bounded organelle
Species: Homo sapiens
Database: Harmonizome dataset LOCATE Predicted Protein Localization Annotations
Description: Organized structure of distinctive morphology and function, not bounded by a lipid bilayer membrane. Includes ribosomes, the cytoskeleton and chromosomes. (Gene Ontology, GO_0043228)
Link: http://locate.imb.uq.edu.au/searchpages/HumanGO:0043228.shtml
Set type: cellular component
Association: protein-cellular component associations by sequence similarity to localization sequences
Measurement: association by computational motif search

Genes (25):
PCBP3, ZBP1, CA8, DYNLT1, MAP2K5, ACTA2, ACTBL2, ACTC1, MTFR2, MYLIP, RAB11B, POLR1B, NFU1, COPS8, DAPK2, ACTB, UFSP2, HAO2, PSMD5, TRIP13, PRTG, MED6, ACTA1, ACTG2, RAB11A
